Transcription factor: ZNF730 (zinc finger protein 730)
Species: Homo sapiens
Database: ChEA3 tissue library, circulatory
Content: genes co-expressed with the factor in samples of this tissue

Co-expressed genes (300):
ZNF443, DHX9, DNA2, ANAPC1, NUP205, KNTC1, CENPI, RP11-598P20.3, MCMBP, FIRRM, NUP133, ZW10, FANCB, H2BC12L, ZNF887P, DHX15, DDI2, XPO1, TMPO, DDIAS, MSH6, KDM1A, FIGNL1, SACS, PRC1,
FOCAD, ERCC6L, CDCA2, HASPIN, DTL, PLK4, MSH2, HSPA8, CLTC, BUB1B, NDC1, CCNA2, RBM12, KIF11, NUDT21, MCM2, MCM10, TOPBP1, NUP50, EXO1, CIP2A, HNRNPC, CSE1L, CDC42, SEPHS1,
UHRF1, NUP88, ZDHHC13, PIK3R4, LYPLA1, RIMBP3C, CENPO, TTK, ECT2, PRKDC, MCM6, GEMIN5, SF3B3, XRCC5, PHF6, EIF4A1, NCAPG, MCM4, NCAPD3, MELK, RMI2, TICRR, KNL1, ARHGAP19, FZD4,
SHCBP1, KNSTRN, TUBA1B, HEATR1, RP11-575G13.2, CEP55, APAF1, EXOSC2, POLQ, CKAP5, SUV39H2, H2BC27P, NEIL3, RAN, RBL1, NUP155, ATAD2, PSMD1, RP11-673C5.1, UTP20, ZNF823, ANAPC7, KIF20A, CENPF, NSD2,
BLM, BUB1, CCT3, CDC25A, NRAS, RACGAP1, TCP1, BRCA1, DARS2, ZNF816, TCF19, FANCG, FANCI, BZW1, LMNB2, CHEK1, CENPN, NUP93, RP11-224O19.4, RP11-100G15.12, POLR2B, ASPM, PRORP, KIT, MYO10,
RP11-432I13.6, IPO11, DCLRE1A, VCP, CTD-2116N17.1, SAAL1, C1QBP, H1-5, MCM5, LIN9, ZNF77, GLO1, GPR151, RBBP9, CCNF, MTBP, ST8SIA2, ARHGAP11A, VN1R81P, AQR, CCT8, RRP36, RP11-62G11.1, ICMT, SMC2,
DEPDC1B, KIF15, CAB39P1, RFC3, PARP1, MCM3, RRM1, PFAS, CHD8, C1orf74, ASF1B, TUBB1, CHRNA5, PHF5A, XRN2, TRMT2B, INTS8, POLA1, SPAG5, CDC6, RPL23AP33, UCK2, BRIP1, FBXO5, GPD2,
STIL, RP11-381E24.1, MET, CCT2, PDIK1L, PPP4R1, NCAPD2, KIF24, CCDC138, TMSB15A, PRPSAP2, RNASEH2A, H3C8, LMNB1, PPP1CC, FEN1, POLE2, PGAM5, H2BC15, H2AC21, NCBP1, CNOT1, ZNF732, RFWD3, NUP153,
PPIA, AC092835.2, SEC22C, MTHFD1, CCT7, TTF2, CAPRIN1, RPL7AP65, ZGRF1, INTS4, SRPK1, INCENP, DAOA, CLPB, KIF18A, NUP54, GART, SAPCD2, TUBB8P1, KIF23, DNM1L, PPA1, WDR38, ANXA2, H4C9,
FASTKD2, NUP107, ITGA2, HEATR3, MAD2L1, UBE3C, KRT8P39, DESI2, TOP2A, ULK4P2, BCAT1, BLTP2, NLN, LRR1, ATR, TRPM5, RRM2, SRSF3, ILF2, CCT4, SAE1, DNAJC9, RP11-170L3.4, RP11-511P7.4, HMGCR,
CUBNP2, PBK, CDC27, UBR7, YARS2, TNPO3, GINS3, ZNF627, UBA2, PPP6R3, BMAL2, H2AC15, CCT6A, LIG3, CCDC134, ANLN, CAPNS2, PPP1R8, CHAF1A, HMMR, ZNF367, PAFAH1B2, ACLY, RAF1P1, SLC25A15,
MAPK1, ESYT1, ARHGAP18, GSTCD, ADAT1, UNG, H2AC17, IDE, YWHAQ, KIFC1, SLC35F2, H2AC11, ARMC1, TRIM27, LRP8, DHX8, H3C2, RANBP6, RP11-405P11.1, NDC80, ERCC8, SMARCAD1, MBOAT1, RPRD1A, TRIP12
